Relations of Homo sapiens MAP2K5 in MSigDB transcription factor motif sets, through Pathway Commons

MAP2K5 has its expression controlled by ALX1; AR; CDX2; ESR1; FOXF2; FOXI1; GATA1; GFI1; HNF1A; IL10; IRF7; MECOM; MEF2A; MEIS1; NFE2L1; NKX2-1; NR1H4; PAX2; PAX6; PAX8; PBX1; PITX2; POU3F1; POU3F2; REPIN1.
MAP2K5 has its expression controlled by SREBF1; TBP; TGIF1; TP53; TRAF4; VSX1; YY1.